Organism: Homo sapiens
Source: miEAA, GO Annotations indirect mature

microRNAs (351):
hsa-miR-4418 hsa-miR-6735-5p hsa-miR-641 hsa-miR-619-3p hsa-miR-3150b-3p hsa-miR-4455 hsa-miR-519e-3p hsa-miR-892c-5p hsa-miR-423-3p hsa-miR-146b-5p hsa-miR-147a hsa-miR-665 hsa-miR-6732-5p hsa-miR-938 hsa-miR-372-3p hsa-miR-4488 hsa-miR-1233-5p hsa-miR-6812-5p hsa-miR-519d-3p hsa-miR-4436b-3p hsa-miR-5572 hsa-miR-4728-3p hsa-miR-6874-5p hsa-miR-24-3p hsa-miR-1197
hsa-miR-1911-3p hsa-miR-18a-5p hsa-miR-4668-5p hsa-miR-298 hsa-miR-542-3p hsa-miR-567 hsa-miR-4434 hsa-miR-202-3p hsa-miR-6753-3p hsa-miR-148a-3p hsa-miR-93-5p hsa-miR-4717-3p hsa-miR-486-3p hsa-miR-4718 hsa-miR-7157-5p hsa-miR-212-3p hsa-miR-4648 hsa-miR-8078 hsa-miR-4281 hsa-miR-3150a-3p hsa-miR-7161-5p hsa-miR-3937 hsa-miR-873-3p hsa-miR-6883-5p hsa-miR-6124
hsa-miR-1260b hsa-miR-4254 hsa-miR-30b-3p hsa-miR-7107-3p hsa-miR-4690-3p hsa-miR-6511a-5p hsa-miR-615-5p hsa-miR-506-5p hsa-miR-22-3p hsa-miR-548u hsa-miR-6752-5p hsa-miR-203a-5p hsa-miR-5787 hsa-miR-4296 hsa-miR-18a-3p hsa-miR-101-3p hsa-miR-363-3p hsa-miR-208b-3p hsa-miR-1910-3p hsa-miR-6089 hsa-miR-6885-5p hsa-miR-506-3p hsa-miR-146a-5p hsa-miR-6765-5p hsa-miR-5584-5p
hsa-miR-4533 hsa-miR-3929 hsa-miR-6879-5p hsa-let-7b-5p hsa-miR-548e-3p hsa-miR-6855-5p hsa-miR-4500 hsa-miR-4487 hsa-miR-616-5p hsa-miR-2355-5p hsa-miR-1908-5p hsa-miR-4659a-3p hsa-miR-6804-3p hsa-let-7i-5p hsa-miR-520h hsa-miR-1304-5p hsa-miR-6802-5p hsa-let-7d-5p hsa-miR-5000-3p hsa-miR-6780a-5p hsa-miR-519c-3p hsa-miR-877-5p hsa-miR-4799-3p hsa-miR-20a-5p hsa-miR-5002-5p
hsa-miR-149-3p hsa-miR-323a-5p hsa-miR-4257 hsa-miR-493-5p hsa-miR-4773 hsa-miR-10b-5p hsa-miR-6763-5p hsa-miR-4322 hsa-miR-1229-3p hsa-miR-133a-3p hsa-miR-8087 hsa-miR-6819-5p hsa-miR-574-5p hsa-let-7e-5p hsa-miR-6759-5p hsa-miR-6508-3p hsa-miR-4483 hsa-miR-4658 hsa-miR-519b-3p hsa-miR-3689c hsa-miR-509-3-5p hsa-miR-6795-5p hsa-miR-645 hsa-miR-4999-5p hsa-miR-6761-5p
hsa-miR-30a-5p hsa-miR-3180 hsa-miR-16-1-3p hsa-miR-7151-3p hsa-miR-365a-3p hsa-let-7c-5p hsa-miR-3910 hsa-miR-6832-5p hsa-miR-1537-5p hsa-miR-6737-5p hsa-miR-4728-5p hsa-miR-1237-5p hsa-miR-6752-3p hsa-miR-373-5p hsa-miR-15a-5p hsa-miR-4732-5p hsa-miR-3659 hsa-miR-20b-5p hsa-miR-4436a hsa-miR-509-5p hsa-miR-3616-3p hsa-miR-6816-5p hsa-miR-548m hsa-miR-4260 hsa-miR-657
hsa-miR-345-5p hsa-miR-106a-5p hsa-miR-17-5p hsa-let-7f-5p hsa-miR-6798-5p hsa-miR-4724-5p hsa-miR-1825 hsa-miR-6503-5p hsa-miR-16-5p hsa-miR-6501-3p hsa-miR-208a-3p hsa-miR-6827-5p hsa-miR-6721-5p hsa-miR-6847-5p hsa-miR-1288-3p hsa-miR-4531 hsa-miR-4329 hsa-miR-7162-3p hsa-miR-3714 hsa-miR-132-3p hsa-miR-181a-5p hsa-miR-6787-5p hsa-miR-4784 hsa-miR-299-5p hsa-miR-6790-5p
hsa-miR-570-3p hsa-miR-642a-3p hsa-let-7a-5p hsa-miR-4769-5p hsa-miR-4721 hsa-miR-182-5p hsa-miR-505-5p hsa-miR-1343-5p hsa-miR-6825-5p hsa-miR-6785-5p hsa-miR-942-5p hsa-miR-4633-3p hsa-miR-6882-3p hsa-miR-4310 hsa-miR-328-5p hsa-miR-6074 hsa-miR-637 hsa-miR-8485 hsa-miR-148b-3p hsa-miR-5580-3p hsa-miR-4478 hsa-miR-4778-3p hsa-miR-95-3p hsa-miR-3196 hsa-miR-1909-3p
hsa-miR-6841-5p hsa-miR-6749-5p hsa-miR-106b-5p hsa-miR-3180-3p hsa-miR-2115-5p hsa-miR-124-3p hsa-miR-5008-5p hsa-miR-578 hsa-miR-15b-5p hsa-miR-939-5p hsa-miR-3202 hsa-miR-4537 hsa-miR-370-3p hsa-miR-4458 hsa-miR-6779-5p hsa-miR-5580-5p hsa-miR-1207-5p hsa-miR-198 hsa-miR-642b-3p hsa-miR-26b-5p hsa-miR-582-5p hsa-miR-708-5p hsa-miR-145-5p hsa-miR-5588-5p hsa-miR-4681
hsa-miR-6887-3p hsa-miR-3663-3p hsa-miR-3175 hsa-miR-450a-2-3p hsa-miR-7974 hsa-miR-6803-3p hsa-miR-195-5p hsa-miR-28-5p hsa-miR-6722-3p hsa-miR-196a-5p hsa-miR-2277-3p hsa-miR-4265 hsa-miR-4720-5p hsa-miR-3617-5p hsa-miR-589-3p hsa-miR-5703 hsa-miR-455-3p hsa-miR-4731-5p hsa-miR-4290 hsa-miR-6778-5p hsa-miR-98-5p hsa-miR-4650-3p hsa-miR-4673 hsa-miR-7704 hsa-miR-3160-3p
hsa-miR-96-5p hsa-miR-6886-3p hsa-miR-520b-3p hsa-miR-374c-3p hsa-miR-6887-5p hsa-miR-4505 hsa-miR-6815-5p hsa-miR-4268 hsa-miR-4763-3p hsa-miR-3668 hsa-let-7g-5p hsa-miR-193b-3p hsa-miR-335-5p hsa-miR-6740-5p hsa-miR-3689a-3p hsa-miR-3927-3p hsa-miR-4642 hsa-miR-5088-3p hsa-miR-6796-5p hsa-miR-583 hsa-miR-519a-3p hsa-miR-1972 hsa-miR-4689 hsa-miR-503-5p hsa-miR-125a-5p
hsa-miR-4643 hsa-miR-3139 hsa-miR-1293 hsa-miR-6765-3p hsa-miR-7109-5p hsa-miR-6500-5p hsa-miR-6828-3p hsa-miR-3689d hsa-miR-572 hsa-miR-4295 hsa-miR-6854-5p hsa-miR-767-3p hsa-miR-152-3p hsa-miR-6865-5p hsa-miR-365b-3p hsa-miR-512-5p hsa-miR-6851-5p hsa-miR-4632-5p hsa-miR-615-3p hsa-miR-4654 hsa-miR-6893-3p hsa-miR-4747-5p hsa-miR-222-5p hsa-miR-544b hsa-miR-6864-3p
hsa-miR-499a-5p hsa-miR-4645-5p hsa-miR-4700-3p hsa-miR-449b-3p hsa-miR-6884-5p hsa-miR-5685 hsa-miR-663a hsa-miR-4719 hsa-miR-4697-5p hsa-miR-3672 hsa-miR-6801-5p hsa-miR-7843-5p hsa-miR-371b-5p hsa-miR-6873-5p hsa-miR-576-5p hsa-miR-6799-5p hsa-miR-6831-5p hsa-miR-485-5p hsa-miR-7110-5p hsa-miR-5681a hsa-miR-5571-5p hsa-miR-515-3p hsa-miR-6818-5p hsa-miR-3665 hsa-miR-4527
hsa-miR-5196-5p hsa-miR-3169 hsa-miR-4516 hsa-miR-6858-5p hsa-miR-4289 hsa-miR-4267 hsa-miR-6753-5p hsa-miR-558 hsa-miR-6805-5p hsa-miR-7855-5p hsa-miR-6842-5p hsa-miR-654-3p hsa-miR-1273h-5p hsa-miR-4659b-3p hsa-miR-3170 hsa-miR-1248 hsa-miR-4291 hsa-miR-302a-3p hsa-miR-639 hsa-miR-581 hsa-miR-4504 hsa-miR-4682 hsa-miR-6866-5p hsa-miR-520a-3p hsa-miR-3689b-3p
hsa-miR-6880-5p

microRNA set: PCNA-p21 complex (GO:0070557)
